Organism: Homo sapiens
Source: GTRD 20.06
Method: at least one ChIP-seq meta-cluster of the factor in the promoter, -1000 to +100 bp from the transcription start site

Bound genes (53):
- KRT13 (keratin 13)
- LAMP1 (lysosome associated membrane protein 1)
- LINC01780 (long independently transcribed non-coding RNA 1780)
- MIR615 (microRNA 615)
- PRDM6 (PR/SET domain 6)
- PRDM6-AS1 (PRDM6 antisense RNA 1)
- ELFN1-AS1 (ELFN1 antisense RNA 1)
- CDC42EP4 (CDC42 effector protein 4)
- CCT6B (chaperonin containing TCP1 subunit 6B)
- SLC15A1 (solute carrier family 15 member 1)
- NEUROG3 (neurogenin 3)
- AC124067.1
- G0S2 (G0/G1 switch 2)
- RNU6-1039P (RNA, U6 small nuclear 1039, pseudogene)
- STAT6 (signal transducer and activator of transcription 6)
- TSHZ2 (teashirt zinc finger homeobox 2)
- EPCIP-AS1 (EPCIP antisense RNA 1)
- GBA1 (glucosylceramidase beta 1)
- ENSG00000225760
- ALKBH3-AS1 (ALKBH3 antisense RNA 1)
- ZNF217 (zinc finger protein 217)
- ATXN7L1 (ataxin 7 like 1)
- ENSG00000235647
- AL049648.1
- LOC101928782 (uncharacterized LOC101928782)
- NEUROG2 (neurogenin 2)
- PAXBP1 (PAX3 and PAX7 binding protein 1)
- ZNF674 (zinc finger protein 674)
- AC113398.2
- BRWD1 (bromodomain and WD repeat domain containing 1)
- HOXA9 (homeobox A9)
- AL359915.1
- AC022509.4
- HSD11B1-AS1 (HSD11B1 antisense RNA 1)
- RFTN1 (raftlin, lipid raft linker 1)
- ALDH1A2 (aldehyde dehydrogenase 1 family member A2)
- AC092675.1
- TSC22D4 (TSC22 domain family member 4)
- ENSG00000224614
- FCHSD2 (FCH and double SH3 domains 2)
- CASC3 (CASC3 exon junction complex subunit)
- UBE2Q2P1 (UBE2Q2 pseudogene 1)
- KIAA0319 (KIAA0319)
- AC087521.3
- HOXB3 (homeobox B3)
- ENSG00000226133
- ENSG00000255568
- LOC646012 (aurora kinase A interacting protein 1 pseudogene)
- ZNF674-AS1 (ZNF674 antisense RNA 1)
- LINC00933 (long independently transcribed non-coding RNA 933)
- LINC02609 (long independently transcribed non-coding RNA 2609)
- CCBE1 (collagen and calcium binding EGF domains 1)
- INSM1 (INSM transcriptional repressor 1)

Factor: ZNF488 (zinc finger protein 488)
